Organism: Homo sapiens
Source: Enrichr library ProteomicsDB 2020
Set type: proteins with high abundance in a cell line or tissue by mass spectrometry
Resource: https://www.proteomicsdb.org/

Genes (157):
TIMM13, TUBA4A, MANSC1, SLC39A8, FAAP100, ENO1, RANBP6, PLXNA2, RTN3, UTS2, ADAT1, CABIN1, SORBS2, ARHGAP39, PHF12, KRT17, PHF21A, HIGD2A, MICAL2, PTP4A1, SLC30A1, AHDC1, SUB1, TTC21B, STARD13,
URM1, ERGIC1, UBQLN2, RPLP2, RPS28, RGL2, RPL11, LMAN1, PC, HYPK, AGTRAP, HSPE1, SLC38A5, LARP6, SIK2, PLA2G4A, BANF1, ENO3, LATS1, PTPA, BCOR, CPS1, GCHFR, TM4SF1, ANXA3,
TNRC6C, ATP6V0C, CISD1, PTGES, SLCO4A1, TIMM22, PDE4D, RAB31, SENP6, KDM6A, REST, LYST, FCER1G, NACA, C15orf40, TRERF1, B4GALT5, CBFA2T2, NME1, LMTK2, IL18, HTRA1, CYB5R3, CCT6B, TMEM50A,
SOD2, RBBP7, ALDOC, DAP, EEF1B2, RANBP1, SLC7A5, PABPN1, RPLP0, PRR14L, BSG, MRPL12, VAMP3, KRT7, MT-CO3, PCSK9, SNX14, PLS3, FBXO11, CD55, ATAD3A, POLI, USP40, BAG1, EMD,
ITGB8, NOL3, BASP1, NAP1L1, HPRT1, PVR, MTRR, TKT, CSPP1, YBX1, ACO1, TNRC18, NDEL1, CASZ1, GTF2IRD1, TOMM6, GDA, TBX3, KYNU, CLGN, ZBTB2, TAGLN2, COL7A1, RNF5, FLNA,
PGK1, ADGRE5, SSR1, TMSB10, BARD1, PACSIN3, SURF2, CYB5B, TUBB8, CXCR4, RMDN3, EPC1, MAPK1IP1L, TPD52L2, H1-2, TPT1, SREBF2, SRPK1, CSRP1, PARK7, PSPH, ENG, HINT2, TPCN1, CAST,
PTMS, EVI5, XPA, POFUT1, PRDX5, CNIH4, TXN

Gene list: Melanoma A-375 BTO:0002806 SDC Rep2
